MAPK14 (mitogen-activated protein kinase 14)
Homo sapiens, KEA3, PIPs library

Content: binding partners predicted by PIPs

Interacting proteins (8):
GYS1 MAPKAPK3 RPS6KA5 MAP2K2 RPS6KA4 SSH1 CDK7 MAPKAPK2
